# signal transduction

Organism: Dictyostelium discoideum
Source: Gene Ontology annotations
Aspect: biological process
Further genes annotated only to more specific terms: 353
Evidence codes: IBA biological aspect of ancestor; IDA direct assay; IEA electronic annotation; IGI genetic interaction; IMP mutant phenotype; ISS sequence or structural similarity; TAS traceable author statement

The cellular process in which a signal is conveyed to trigger a change in the activity or state of a cell. Signal transduction begins with reception of a signal (e.g. a ligand binding to a receptor or receptor activation by a stimulus such as light), or for signal transduction in the absence of ligand, signal-withdrawal or the activity of a constitutively active receptor. Signal transduction ends with regulation of a downstream cellular process, e.g. regulation of transcription or regulation of a metabolic process. Signal transduction covers signaling from receptors located on the surface of the cell and signaling via molecules located within the cell. For signaling between cells, signal transduction is restricted to events at and within the receiving cell.

Genes annotated directly (23):
- cf50-2 (component of the counting factor complex): acts upstream of or within, IMP PMID:12117815 | involved in, IBA
- smkA (EVH1 domain-containing protein): acts upstream of or within, IGI with mekA PMID:16107728
- rasC (Ras GTPase): involved in, IMP PMID:11500376; IEA
- sslA1 (suppressor of smlA): acts upstream of or within, IMP PMID:17660362
- stlA (beta-ketoacyl synthase family protein): involved in, IDA (part of culmination involved in sorocarp development) PMID:21602484
- pkaC (PKA family protein kinase): involved in, IGI with tagB PMID:21602484
- gacHH (Kelch repeat-containing protein): involved in, IEA; IBA
- spnA (protein serine/threonine phosphatase): involved in, IEA; IBA
- gskA (GSK family protein kinase): involved in, IMP PMID:7813009; IBA
- acgA (adenylate cyclase): involved in, IMP (part of culmination involved in sorocarp development) PMID:21602484; IEA
- pdeD (beta-lactamase domain-containing protein): involved in, IMP PMID:12429831; IEA
- DDB_G0287875 (ras association domain-containing protein): involved in, IMP PMID:23135995; IEA
- pex11 (peroxin 11): involved in, ISS
- yakA (DYRK family protein kinase): acts upstream of or within, TAS PMID:15473840
- rpkA (G-protein-coupled receptor family protein): acts upstream of or within, IMP PMID:17481898 | involved in, IEA
- krsA (MST subfamily kinase): acts upstream of or within, IMP PMID:17362909 | involved in, IEA
- tagB (ABC transporter B family protein): acts upstream of or within, IGI with pkaC PMID:21602484
- cf50-1 (component of the counting factor complex): acts upstream of or within, IMP PMID:12117815 | involved in, IBA
- carD (G-protein-coupled receptor): acts upstream of or within, TAS PMID:15473840 | involved in, IEA
- gpaA (G-protein subunit alpha 1): involved in, IMP (part of culmination involved in sorocarp development) PMID:21602484; IMP PMID:8280098; IEA
- smlA (hypothetical protein): acts upstream of or within, IMP PMID:8787732
- crlA (G-protein-coupled receptor family protein): acts upstream of or within, IMP (part of culmination involved in sorocarp development; has input 4-methyl-5-pentylbenzene-1,3-diol) PMID:21602484 | involved in, IEA
- carB (G-protein-coupled receptor): acts upstream of or within, TAS PMID:15473840 | involved in, IEA

Genes annotated directly: involved in, IEA (124):
- pde4 (cAMP-specific phosphodiesterase)
- DDB_G0286533 (hypothetical protein)
- DDB_G0284165 (ras association domain-containing protein)
- gacG (RhoGAP domain-containing protein)
- gacN (RhoGAP domain-containing protein)
- rsmJ (small GTPase)
- mgp1 (Cdc15/Fes/CIP4 domain-containing protein)
- gacEE (C2 calcium/lipid-binding region-containing protein)
- gpaC (G-protein subunit alpha 3)
- gacJJ (RhoGAP domain-containing protein)
- mgp3 (Cdc15/Fes/CIP4 domain-containing protein)
- xacA (RhoGAP domain-containing protein)
- DDB_G0270932 (Ras GTPase domain-containing protein)
- gacB (RhoGAP domain-containing protein)
- gpaG (G-protein subunit alpha 7)
- rasW (Ras GTPase)
- plc (phosphoinositide-specific phospholipase C)
- rasX (Ras GTPase)
- rapB (Ras GTPase)
- gacFF (F-box-containing protein)
- gpbA (G protein b)
- carC (G-protein-coupled receptor)
- dhkA (HisK family protein kinase)
- gacO (RhoGAP domain-containing protein)
- rapC (Ras GTPase)
- dstC (signal transducer and activator of transcription family protein)
- tirA (Toll-Interleukin receptor domain-containing protein)
- gacC (RhoGAP domain-containing protein)
- rsmG (small GTPase)
- gpaB (G-protein subunit alpha 2)
- rsmE-1 (small GTPase)
- gacK (RhoGAP domain-containing protein)
- dhkG (HisK family protein kinase)
- regA (cAMP phosphodiesterase)
- exoc2 (exocyst complex subunit 2)
- gacT (RhoGAP domain-containing protein)
- carA-1 (G-protein-coupled receptor)
- DDB_G0293786 (Ras GTPase)
- dhkK (HisK family protein kinase)
- gacZ (MYND-type zinc finger-containing protein)
- dstB (signal transducer and activator of transcription family protein)
- gpaF (G-protein subunit alpha 6)
- culC (cullin C)
- rasZ (Ras GTPase)
- gpaD (G-protein subunit alpha 4)
- dstD (signal transducer and activator of transcription family protein)
- gpaH (G-protein subunit alpha 8)
- dhkH (HisK family protein kinase)
- gacY (RhoGAP domain-containing protein)
- rasD (Ras GTPase)
- rsmD (small GTPase)
- roco10 (Kelch repeat-containing protein)
- DDB_G0280437 (Ras GTPase)
- gacW (RhoGAP domain-containing protein)
- dhkL (HisK family protein kinase)
- gacF (RhoGAP domain-containing protein)
- dhkC (HisK family protein kinase)
- gacII (RhoGAP domain-containing protein)
- gacE (RhoGAP domain-containing protein)
- rapA (Ras GTPase)
- rasY (Ras GTPase)
- dgkA (diacylglycerol kinase)
- rsmE-2 (small GTPase)
- gpaL (G-protein subunit alpha 12)
- dhkB (HisK family protein kinase)
- gpaK (G-protein subunit alpha 11)
- gacI (RhoGAP domain-containing protein)
- rasU (Ras GTPase)
- rsmA (small GTPase)
- dhkI-1 (HisK family protein kinase)
- gacR (RhoGAP domain-containing protein)
- gacGG (RhoGAP domain-containing protein)
- rsmF (small GTPase)
- gacS (RhoGAP domain-containing protein)
- rsmH (small GTPase)
- gacL (RhoGAP domain-containing protein)
- mgp4 (Cdc15/Fes/CIP4 domain-containing protein)
- dokA (histidine kinase)
- DDB_G0280181 (RA domain-containing protein)
- gacA (RhoGAP domain-containing protein)
- roco9 (ROCO family protein kinase)
- gacP (RhoGAP domain-containing protein)
- crlF (G-protein-coupled receptor family protein)
- xacB (IQ calmodulin-binding domain-containing protein)
- gacX (RhoGAP domain-containing protein)
- crlC (G-protein-coupled receptor family protein)
- psrA (protein phosphatase 2A regulatory subunit)
- Dd5P4 (RhoGAP domain-containing protein)
- rasV (Ras GTPase)
- cpras1 (Ras GTPase domain-containing protein)
- pdeE (beta-lactamase domain-containing protein)
- dhkD (HisK family protein kinase)
- dhkJ (HisK family protein kinase)
- rsmB (small GTPase)
- gpaI (G-protein subunit alpha 9)
- DDB_G0291083 (hypothetical protein)
- pde3 (cGMP-specific phosphodiesterase)
- rasS (Ras GTPase)
- mgp2 (Cdc15/Fes/CIP4 domain-containing protein)
- xacC (PH domain-containing protein)
- dstA (signal transducer and activator of transcription family protein)
- psiA (PA14 domain-containing protein)
- DDB_G0284079 (RA domain-containing protein)
- rheb (Ras GTPase)
- dhkE (HisK family protein kinase)
- gacH (RhoGAP domain-containing protein)
- rasG (Ras GTPase)
- tgrC1 (IPT/TIG domain-containing protein)
- gacJ (RhoGAP domain-containing protein)
- gacD (RhoGAP domain-containing protein)
- carA-2 (G-protein-coupled receptor)
- gpaJ (G-protein subunit alpha 10)
- rsmK (small GTPase)
- gpaE (G-protein subunit alpha 5)
- rasB (Ras GTPase)
- gacM (RhoGAP domain-containing protein)
- DDB_G0293184 (RhoGAP domain-containing protein)
- gefD (Ras guanine nucleotide exchange factor)
- gacU (RhoGAP domain-containing protein)
- gacV (RhoGAP domain-containing protein)
- gacQ (RhoGAP domain-containing protein)
- gflD (GRAM domain-containing protein)
- dhkF (HisK family protein kinase)
- crlG (G-protein-coupled receptor family protein)

Genes annotated directly: involved in, IBA (167):
mvpA, DDB_G0285449, DDB_G0278521, DDB_G0286997, DDB_G0290471, DDB_G0279461, spkA-1, DDB_G0290677, phg2, DDB_G0270920, cdk1, DDB_G0268110, DDB_G0272092, DDB_G0293346, DDB_G0277895, DDB_G0293044, DDB_G0281745, DDB_G0292070, DDB_G0267514, DDB_G0272386, splA, mvpB, DDB_G0275911, DDB_G0268550, DDB_G0290621,
DDB_G0274181, mobC, racB, DDB_G0276439, DDB_G0270176, racF1, DDB_G0287761, DDB_G0287015, zakA, shkD, mobB, drkA, DDB_G0268876, DDB_G0288147, DDB_G0272000, DDB_G0286377, drkD, DDB_G0278163, mkcE, kinY, rac1A, DDB_G0284243, cak1-1, DDB_G0267686, rac1B,
mkcD, racP, DDB_G0272254, DDB_G0281425, kinX, roco6, roco4, prkab, DDB_G0282963, drkC, DDB_G0278375, mpl2, DDB_G0291664, racN, DDB_G0287709, DDB_G0269404, DDB_G0268696, DDB_G0291516, DDB_G0282429, DDB_G0271860, spkA-2, shkB, racH, DDB_G0282417, qkgA-1,
DDB_G0267566, DDB_G0276181, DDB_G0290075, racG, racF2, DDB_G0285463, roco7, racM, racI, drkB, racL, DDB_G0278499, mkcB, DDB_G0292354, DDB_G0283521, DDB_G0271350, DDB_G0271682, racO, kxcB, cf45-1, commd4, rac1C, DDB_G0275057, mkcA, rckA,
DDB_G0284661, DDB_G0282033, DDB_G0273199, racD, kxcA, racA, DDB_G0278535, pyk3, arkA, gefX, DDB_G0287001, impa1, pXi, DDB_G0283927, DDB_G0293492, gbpC, DDB_G0272680, DDB_G0270750, DDB_G0281209, DDB_G0274153, mobA, DDB_G0268266, shkA, DDB_G0275165, DDB_G0292624,
racE, commd6, DDB_G0271550, splB, roco11, DDB_G0280131, mpl3, DDB_G0283397, DDB_G0292880, qkgA-2, mkcC, DDB_G0276015, racQ, DDB_G0278909, rngB, DDB_G0293566, racC, shkC, DDB_G0280461, pyk4, racJ, cak1-2, DDB_G0282895, roco5, DDB_G0274879,
mpl1, nek3, DDB_G0273729, mekA, DDB_G0283919, mlkA, DDB_G0280765, DDB_G0283625, shkE, samkD, gemA, commd8, cbfB, DDB_G0282105, roco8, fttB, mkcF

Genes annotated directly: acts upstream of or within, ISS (4):
- dst1 (STE20 family protein kinase)
- dst3 (STE20 family protein kinase)
- dst4 (STE20 family protein kinase)
- krsB (MST subfamily kinase)

Identifier: GO:0007165
Parent terms: is a cellular process; is a regulation of cellular process; part of cell communication; part of signaling; part of cellular response to stimulus
Child terms with annotated genes: cell surface receptor signaling pathway (44); G protein-coupled receptor signaling pathway (141); hormone-mediated signaling pathway (2); intracellular signal transduction (348); signal transduction involved in cellular response to ammonium ion (1)
